osteogenesis imperfecta type 7
Mus musculus, Rat Genome Database disease ontology annotations

An osteogenesis imperfecta that has material basis in mutation in the CRTAP gene on chromosome 3p22.

Identifier: DOID:0110337
Synonyms: OI2B; OI7; OI, Type VII; Osteogenesis imperfecta, perinatal lethal, autosomal recessive; osteogenesis imperfecta, type 2B; osteogenesis imperfecta, type IIB
Parent terms: is a autosomal recessive disease; is a osteogenesis imperfecta
Evidence codes: IAGP association of genotype and phenotype; ISO sequence orthology

Genes annotated directly (1):
- Crtap (cartilage associated protein): IAGP from MouseDO; ISO from CTD; ISO from OMIM; 1 more
